Organism: Homo sapiens
Source: Comparative Toxicogenomics Database

Marker or mechanism genes (25):
- CACNA1C (calcium voltage-gated channel subunit alpha1 C): PMID 28696432
- CAT (catalase): PMID 20471444
- CRHR1 (corticotropin releasing hormone receptor 1): PMID 23529111
- EDN1 (endothelin 1): PMID 29175309
- FKBP5 (FKBP prolyl isomerase 5): OMIM 608516
- FREM3 (FRAS1 related extracellular matrix 3): PMID 26441752
- GAD1 (glutamate decarboxylase 1): PMID 15560956
- GAD2 (glutamate decarboxylase 2): PMID 15560956
- GAL (galanin and GMAP prepropeptide): PMID 27940914
- GALR1 (galanin receptor 1): PMID 27940914
- GALR2 (galanin receptor 2): PMID 27940914
- GALR3 (galanin receptor 3): PMID 27940914
- HTR2A (5-hydroxytryptamine receptor 2A): OMIM 608516
- IFI44L (interferon induced protein 44 like): PMID 29175309
- IFI6 (interferon alpha inducible protein 6): PMID 29175309
- IL2 (interleukin 2): PMID 12635532
- ISG15 (ISG15 ubiquitin like modifier): PMID 29175309
- MPO (myeloperoxidase): PMID 20471444
- NR4A1 (nuclear receptor subfamily 4 group A member 1): PMID 29175309
- RELN (reelin): PMID 11126396
- SLC6A4 (solute carrier family 6 member 4): PMID 16055263
- SOD2 (superoxide dismutase 2): PMID 20471444
- TAC1 (tachykinin precursor 1): PMID 15845098
- TPH2 (tryptophan hydroxylase 2): OMIM 608516
- XDH (xanthine dehydrogenase): PMID 20471444

Disease: Major Depressive Disorder
Identifier: MESH:D003865
